microRNA set: IRES-dependent translational initiation of linear mRNA (GO:0002192)
Species: Homo sapiens
Database: miEAA, GO Annotations indirect mature

microRNAs (3):
hsa-miR-197-3p, hsa-let-7e-5p, hsa-miR-218-5p
